microRNA set: GIGYF2
Species: Homo sapiens
Database: miEAA, miRTarBase mature

microRNAs (13):
- hsa-miR-5189-3p
- hsa-miR-515-5p
- hsa-miR-519e-5p
- hsa-miR-519d-5p
- hsa-miR-3667-5p
- hsa-miR-125b-2-3p
- hsa-miR-454-5p
- hsa-miR-5695
- hsa-miR-505-3p
- hsa-miR-4457
- hsa-miR-513b-5p
- hsa-miR-455-3p
- hsa-miR-34a-5p
